# endothelial to hematopoietic transition

Organism: Danio rerio
Source: FishEnrichr library Phenotype GeneRIF Predicted zscore
Set type: genes predicted for the term from their co-expression with genes already linked to it

Genes (87):
acvrl1 adgra2 ahr2 angptl2b aqp3a cav1 cavin1b ccdc80 ccn2a cnn2 col12a1b col1a1a col1a1b creb3l2 ctsk cxcl18b cyp26b1 dpt dusp6 dysf egfra enpp2 entpd1 erbb2 fn1a
fn1b fosl2 foxo1a fzd2 gna12a heg1 hspa12b igf2b il6st itga6b itgav itgb1a itgb3a jag1b jdp2b kank2 kdr kitlga klf4 klf6a krt8 lama5 loxa loxl3b ltbp3
lum macf1a mmp14a mmp14b mmp15a mmp2 msna mvp myh11a myo1cb myo1ea notch1b notch2 pdgfra pdgfrb piezo1 pkd2 plod1a ptgs2a rhoua rnf213a runx1 sdc2 sdc4 sele
serpine1 socs3a sparc svep1 tbx18 timp2a tnfrsf1a trpv4 urp1 vclb vgll4b wt1b
